mRNA catabolic process
Xenopus tropicalis, Gene Ontology annotations

The chemical reactions and pathways resulting in the breakdown of mRNA, messenger RNA, which is responsible for carrying the coded genetic 'message', transcribed from DNA, to sites of protein assembly at the ribosomes.

Identifier: GO:0006402
Synonyms: mRNA breakdown; mRNA catabolism; mRNA degradation
Parent terms: is a RNA catabolic process; is a negative regulation of gene expression; is a mRNA metabolic process
Child terms with annotated genes: nuclear-transcribed mRNA catabolic process (66); mitochondrial mRNA catabolic process (1); polyuridylation-dependent mRNA catabolic process (4)
Aspect: biological process
Evidence codes: IBA biological aspect of ancestor; IEA electronic annotation; ISS sequence or structural similarity

Genes annotated directly (2):
- snd1 (staphylococcal nuclease and tudor domain containing protein 1): acts upstream of or within, IEA | involved in, IBA
- zfp36l2 (ZFP36 ring finger protein-like 2): acts upstream of or within, ISS

Genes annotated directly: acts upstream of or within, IEA (4):
- dcp2 (decapping mRNA 2)
- skic2 (SKI2 subunit of superkiller complex)
- parn (poly(A)-specific ribonuclease)
- pnpt1 (polyribonucleotide nucleotidyltransferase 1)

Genes annotated directly: involved in, IBA (6):
cuta, dis3l, dis3l2, noct, nudt16, rida

Further genes annotated to more specific terms (64):
exosc9, edc3, exosc7, pan2, xrn2, lsm7, cnot3, dis3, angel2, exosc10, dcp1a, cnot1, smg1, smg7, xrn1, zcchc7, upf1, smg9, exosc4, dhx34, pelo, mrto4, smg6, exosc2, pym1,
patl1, lsm1, dcp1b, dxo, rc3h1, angel1, cnot8, nbas, patl2, smg8, upf2, dcps, zfp36l2l.2, cnot6l, skic8, exosc8, tut7, XB5726464, tut4, upf3b, tut1, exosc3, edc4, cnot2, exosc6,
pan3, pabpn1l, ncbp1, ctif, zfp36l1, upf3a, lsm4, zfp36l2l, samd4b, smg5, zfp36, skic3, pnrc2, exosc5
